# SF767

Organism: Homo sapiens
Source: Enrichr library DepMap WG CRISPR Screens Broad CellLines 2019
Set type: genes whose CRISPR knockout reduces the fitness of a cancer cell line
Resource: https://depmap.org/

Genes (444):
SGCE, TBL1XR1, KRTAP19-3, GADD45GIP1, CEP135, ASH1L, CKS1B, CYFIP1, RIF1, BRAT1, IRF2BPL, GTF2F1, LIMS1, NR0B2, APC, CASZ1, CEP152, PIGH, NSUN4, ASF1B, SYNPO2L, FOSL2, FBN3, FSAF1, MED16,
SLBP, PGBDF, FBXW12, ZBTB7A, PNISR, PSMD9, KLF5, NSD1, LTBP3, AGBL4, CAPN9, CNP, WAPL, HAX1, DHX38, OR4N2, VPS16, DCPS, LIN52, DYRK1A, CPNE5, UBFD1, COX18, CAND1, TSLIG1,
DNMT1, SERF2, TRIT1, PIGY, BCCIP, TUBD1, TAF4, TULP1, HSPA13, SKIC2, DACT3, CWC25, SPAG5, LIN54, RRAGA, BLTP2, NME6, CIT, DPF2, SNAI2, ATP5PO, SLC35B2, DAXX, MCPH1, RFC1,
CCNC, ELP4, ZER1, ARPP19, GON4L, FOXL2, GPR45, MYO10, DCAF15, PIK3CA, CAMK2G, SSR1, ABCB10, RBM34, FBXW11, GANAB, STT3B, COQ7, KRTDAP, ITGB1, POMP, CEPT1, FDX2, MT2A, FBXO42,
FLII, MTERF4, VCL, MRPL37, UBE3A, MRPS2, LENG1, PTCD1, SETD5, MRM2, TNPO1, GUCA2A, COXFA4, H2AC18, FAM219A, SLC25A28, TOX4, TUSC2, PPME1, RSU1, XPOT, TSC2, HAPLN2, PRKCSH, PPP6R3,
FIS1, LAMTOR1, SEPHS1, TLK2, CCDC6, SLC25A25, DOLPP1, SMAD6, GATAD2A, HJV, ZNF335, SEC23B, ZMIZ1, RNF123, MEX3A, TMED10, TEAD3, MYO18A, OR4N4, EIF3J, USP17L5, TIPRL, PHKG1, ASB6, TEKT2,
UBQLN1, TMEM97, ZC3H10, DNAJB6, EPC1, ASPM, NDUFB7, PFDN4, SLC35A3, LCE1E, CIAO2A, CLK2, GEN1, SLC39A10, ECT2L, ARHGAP23, MBTD1, KCTD10, DIDO1, SUDS3, RPUSD3, CD2BP2, GPR137, REXO2, MRPL51,
SPTAN1, PRP4K, DDX39B, CAPS, SSR2, LTB4R, CSDE1, INS, ZNF593, GTF2I, MTERF3, KIF20A, PARN, DDI2, H2BC15, FEM1A, GABPB1, CRAMP1, SP7, USH1G, ILK, RBM15, DNAJB12, YJEFN3, QRICH1,
ALG8, DDX28, IQGAP1, ABHD17A, TOMM70, MRPL24, ASF1A, TRIM49C, CYB5R4, ZFP36L1, PSAT1, WBP1L, BEND3, RMND5A, ALG6, IMPA2, CLTB, DROSHA, EXT2, TAF12, NFYA, SUCO, CEP97, FBXO11, DCAF4,
BIRC6, PTTG1, MED25, POC1A, POLR1G, ERBB3, DNM1, PDE12, PITRM1, CLPTM1, H2BC21, ABCG1, ZNF169, DPM3, TRNP1, DDN, OST4, PDZK1IP1, RAD50, TMEM82, H2BC18, NPIPB6, TRIP13, SACK1H, ZNF714,
TAMALIN, CCDC12, ARHGEF7, SET, RBM12, KLF7, WDR83, USP19, EFNA1, TM7SF2, ZBTB39, DTX2, TMEM165, MALSU1, GOLGA8N, H2BC10, HEXIM1, EXT1, SLX9, COG7, CPAMD8, OPA1, DHRS3, CRIPT, B3GAT3,
WHAMM, OR7G3, ACTG1, LINC02875, E2F1, TP63, SPICE1, SLC35G6, MIDN, GPR137C, MEAF6, DNAJC13, TIMM17A, SLC39A6, SNRPB2, MATR3, SPACA9, ANKRD17, RAP2A, RPUSD4, ZNF283, ARHGAP5, ATP5MG, RARG, COMTD1,
LSM14A, MICOS13, SYT15, TRMT6, NAA30, DPPA5, GPI, SMAGP, FOXN4, TWF1, ADNP, MOGS, UCHL5, E2F2, PRAMEF5, TFAP4, MRPS28, GTSE1, ATP1B3, ZFP36L2, FAM120A2P, H1-4, SLC3A2, LST1, CAMLG,
MINDY1, ELOF1, PGPEP1, ARPC2, USE1, MIMS1, BTF3, WDTC1, ATP5PB, NPIPB5, KXD1, CCP110, UTP6, TRMT61A, KMT2B, EAF1, TRMT1, IRF2BP2, TTC14, H2AC14, VPS39, SLC4A1AP, EHMT2, YAP1, NIBAN2,
RFX5, MAT1A, SPNS1, HNRNPA0, PDS5A, DYNC1LI2, ERBB2, RBX1, VPS72, SLC68A1, ATP5F1A, GPR61, DNAJB1, SAP130, UBE3D, COG6, DPM1, ATP5MC1, MTCH2, RBM33, ABT1, CD151, SNX17, TUFM, ZBTB3,
GGNBP2, TNS2, EPC2, MRPL22, ARMC6, ITGA3, TUBB4B, MARK2, WDR54, ZC3H13, KRTAP10-1, HNRNPA2B1, ADAR, EXOC2, BAZ1B, ARMC5, ACTR3, ANKRD11, GAS2L2, ADAT3, RFFL, SLC4A5, SNRPA, ATP23, BET1,
CTDNEP1, PMM2, LTB4R2, HS6ST1, PBLD, OTX1, NUP58, MRPS18C, SSB, VPS37C, LRRC1, ZNF367, PTAR1, CCS, JTB, BOLA2, BTAF1, MINDY2, TMEM270, DNAJC19, TNS3, STN1, ATP6V0D1, CTU1, UNC5B,
LEMD2, TAF1A, CPAP, PDCD6IP, STARD3, GATC, ADCY3, PXN, SPAG4, OSBP, PRODH, CENPP, CHLSN, GEMIN2, WDR83OS, MCRS1, ARID4A, RRAGC, MRPL44
